# Waardenburg-Shah syndrome

Organism: Homo sapiens
Source: Orphanet rare diseases and associated genes

Waardenburg-Shah syndrome (WSS), also known as Waardenburg syndrome type 4 (WS4) is characterized by the association of Waardenburg syndrome (sensorineural hearing loss and pigmentary abnormalities) and Hirschsprung disease (aganglionic megacolon).

Associated genes (4):
- MITF (melanocyte inducing transcription factor): disease-causing germline mutation(s), PMID:30612693
- SOX10 (SRY-box transcription factor 10): disease-causing germline mutation(s), PMID:22378281 PMID:24311220
- EDNRB (endothelin receptor type B): disease-causing germline mutation(s)
- EDN3 (endothelin 3): disease-causing germline mutation(s), PMID:19764030

Identifier: ORPHA:897
Parent terms: is a Rare disorder with Hirschsprung disease as a major feature; is a Rare syndromic genetic deafness; is a Rare disease involving intestinal motility; is a Genetic hypopigmentation of the skin; is a Hypopigmentation of the skin
